Pancreatic adenocarcinoma subtype up-regulated genes
Homo sapiens, Enrichr library Enrichr Users Contributed Lists 2020

Set type: gene lists contributed by users
Resource: https://maayanlab.cloud/Enrichr

Genes (239):
ABCA8, ABCC2, ABCD2, ABI3BP, ACE2, ACSM5, ADAM22, ADAMTS12, ADAMTS3, ADAMTSL3, ALDH1A2, ALDH1L2, AMPD1, ANGPT1, ANKRD44, ANKRD45, ANXA13, AR, ASXL2, ATP8B4, AVPR1A, B3GALT2, BICC1, BMP5, BTBD8,
C1QTNF7, C7, CACNA2D1, CASS4, CCNT1, CCR2, CCR8, CD163, CD200R1, CD200R1L, CD226, CD274, CD84, CDKL5, CEP97, CES1, CES1P1, CFAP126, CLPS, CNKSR2, CNTN1, COL8A1, CPA3, CPA4, CPED1,
CRISP3, CSRNP3, CXCL9, CXCR2, CYP1B1, CYP7B1, DDI2, DDR2, DOK6, DTHD1, EBF2, EDIL3, ELAVL4, EPHA3, EPHB1, EYA4, F13A1, F2R, FAM168A, FAT4, FBN1, FBN2, FCGR3A, FCGR3B, FGF7,
FGL2, FHL5, FMO2, FRMD3, G6PC2, GABRB2, GCNT4, GHRL, GLP2R, GOLIM4, GPATCH11, GPR141, GPR34, GPR82, GPRIN3, GRIN2A, GTF2A1, GUCY1A2, HACD2, HGF, HIPK3, HMCN1, HSD11B1, HTR2A, IGSF10,
IGSF6, IL33R, IL6ST, IL7R, ILDR2, INHBA, IPMK, ITGA8, ITGA9, ITGBL1, ITPR2, JCHAIN, KCND3, KCNE1, KIT, LAMA2, LATS1, LAX1, LCOR, LEPR, LMBRD2, LNPEP, LPAR3, LPP, LRRK2,
LYVE1, MAN1A2, MAN2A1, MATN3, MBNL3, METTL24, MGAT5, MMP16, MMP3, MMRN1, MRC1, MS4A2, MSR1, MYO9A, NBEAL1, NCOA2, NDNF, NEB, NFATC2, NHSL2, NIPAL1, NLGN1, NPR3, NRK, NTRK1,
NTS, OGN, OMD, P2RX7, P2RY1, P2RY12, PABPC4L, PARD3B, PCDH18, PCDHA10, PCDHGA9, PCK1, PDE3A, PIK3CG, PLIN1, PLXDC2, PLXNC1, PNLIP, POMK, PPFIA2, PREX2, PRKG1, PYGO1, RAD54L2, RAPGEF6,
RBMS3, REL, RELN, REST, RFX3, RGS18, RGS7BP, RIF1, RMRP, ROR1, RPPH1, RUNX1T1, SAMHD1, SCGB3A1, SCN7A, SCUBE3, SELE, SEMA3D, SERINC5, SESN3, SFMBT2, SHISA6, SIGLEC14, SIGLEC5, SLC16A7,
SLC24A2, SLC38A11, SLIT2, STRN, SULT1B1, SULT1C3, SULT1C4, SVEP1, TAOK1, THBS1, THEMIS, THSD7A, THSD7B, TLR7, TLR8, TMED7, TMED7-TICAM2, TNFSF13B, TNFSF15, TSHZ2, TTBK2, UBXN7, UGT1A1, UGT2B10, UGT2B11,
UGT2B15, UGT2B17, UGT2B28, UGT2B4, UGT2B7, UHMK1, UNC5C, VCAN, ZDHHC20, ZFHX4, ZMAT3, ZNF354C, ZNF366, ZNF704
